Organism: Homo sapiens
Source: DisGeNET, all sources
Class: Pathologic Function

Score 0.1 to 0.3 (12):
- MT-ATP6 (mitochondrially encoded ATP synthase 6)
- MT-ND1 (mitochondrially encoded NADH dehydrogenase 1)
- MT-ND2 (mitochondrially encoded NADH dehydrogenase 2)
- MT-ND3 (mitochondrially encoded NADH dehydrogenase 3)
- MT-ND4 (mitochondrially encoded NADH dehydrogenase 4)
- MT-ND5 (mitochondrially encoded NADH dehydrogenase 5)
- MT-ND6 (mitochondrially encoded NADH dehydrogenase 6)
- MT-TK (mitochondrially encoded tRNA lysine)
- MT-TL1 (mitochondrially encoded tRNA leucine 1 (UUA/G))
- MT-TV (mitochondrially encoded tRNA valine)
- MT-TW (mitochondrially encoded tRNA tryptophan)
- UMOD (uromodulin)

Disease: Multiple glomerular cysts
UMLS: C4022013
